Organism: Homo sapiens
Source: miEAA, HMDD precursor

microRNAs (52):
- hsa-mir-146b
- hsa-mir-208b
- hsa-mir-608
- hsa-mir-221
- hsa-mir-34a
- hsa-mir-26b
- hsa-mir-133b
- hsa-mir-132
- hsa-mir-31
- hsa-mir-135b
- hsa-mir-29a
- hsa-mir-518e
- hsa-mir-103a-2
- hsa-mir-424
- hsa-mir-328
- hsa-mir-296
- hsa-mir-155
- hsa-let-7b
- hsa-mir-143
- hsa-mir-133a-2
- hsa-mir-421
- hsa-mir-145
- hsa-mir-505
- hsa-mir-1-1
- hsa-mir-22
- hsa-mir-122
- hsa-mir-126
- hsa-mir-1-2
- hsa-mir-146a
- hsa-mir-499a
- hsa-mir-223
- hsa-mir-21
- hsa-mir-214
- hsa-mir-20a
- hsa-mir-222
- hsa-mir-17
- hsa-mir-212
- hsa-mir-637
- hsa-mir-527
- hsa-let-7e
- hsa-mir-98
- hsa-mir-204
- hsa-mir-503
- hsa-mir-584
- hsa-mir-103a-1
- hsa-mir-208a
- hsa-mir-27a
- hsa-mir-150
- hsa-mir-543
- hsa-mir-425
- hsa-mir-30a
- hsa-mir-133a-1

microRNA set: Hypertension
